# PMC5143325 F1

Organism: Homo sapiens
Source: Enrichr library PFOCR Pathways 2023
Set type: genes read from a pathway figure of a published paper
Resource: https://pfocr.wikipathways.org/

Genes (16):
ALPL, CHUK, FOS, GNAQ, LNPEP, MTOR, NOS2, NPPA, OXT, OXTR, PLAA, PRKCE, PTEN, PTK2, RELA, TRPV2

Study: PMC5143325
